Gene list: Circulating Progenitor cell:Blood
Species: Homo sapiens
Database: Enrichr library CellMarker Augmented 2021
Set type: marker genes of a cell type
Resource: http://biocc.hrbmu.edu.cn/CellMarker/

Genes (100):
- IGFBP5 (insulin like growth factor binding protein 5)
- MAOB (monoamine oxidase B)
- TRIL (TLR4 interactor with leucine rich repeats)
- RAMP3 (receptor activity modifying protein 3)
- SPRY1 (sprouty RTK signaling antagonist 1)
- SLCO2A1 (solute carrier organic anion transporter family member 2A1)
- CXCL14 (C-X-C motif chemokine ligand 14)
- ADGRL4 (adhesion G protein-coupled receptor L4)
- RAMP2 (receptor activity modifying protein 2)
- NYNRIN (NYN domain and retroviral integrase containing)
- IL33 (interleukin 33)
- PREX2 (phosphatidylinositol-3,4,5-trisphosphate dependent Rac exchange factor 2)
- SOX17 (SRY-box transcription factor 17)
- RNASE1 (ribonuclease A family member 1, pancreatic)
- HEPH (hephaestin)
- GNA14 (G protein subunit alpha 14)
- CFI (complement factor I)
- ACKR1 (atypical chemokine receptor 1 (Duffy blood group))
- LYVE1 (lymphatic vessel endothelial hyaluronan receptor 1)
- FREM1 (FRAS1 related extracellular matrix 1)
- ITGA9 (integrin subunit alpha 9)
- ZNF423 (zinc finger protein 423)
- ADGRF5 (adhesion G protein-coupled receptor F5)
- RASL12 (RAS like family 12)
- ARHGEF15 (Rho guanine nucleotide exchange factor 15)
- FMO2 (flavin containing dimethylaniline monoxygenase 2)
- FMOD (fibromodulin)
- CXCL12 (C-X-C motif chemokine ligand 12)
- SELE (selectin E)
- A2M (alpha-2-macroglobulin)
- C2CD4B (C2 calcium dependent domain containing 4B)
- KIT (KIT proto-oncogene, receptor tyrosine kinase)
- SERPING1 (serpin family G member 1)
- SORBS1 (sorbin and SH3 domain containing 1)
- C7 (complement C7)
- REM1 (RRAD and GEM like GTPase 1)
- RGS5 (regulator of G protein signaling 5)
- GJA4 (gap junction protein alpha 4)
- MYCT1 (MYC target 1)
- SORBS2 (sorbin and SH3 domain containing 2)
- SPARCL1 (SPARC like 1)
- MXRA5 (matrix remodeling associated 5)
- FHL5 (four and a half LIM domains 5)
- ISLR (immunoglobulin superfamily containing leucine rich repeat)
- KALRN (kalirin RhoGEF kinase)
- GJA5 (gap junction protein alpha 5)
- ADRA2A (adrenoceptor alpha 2A)
- FGD5 (FYVE, RhoGEF and PH domain containing 5)
- CDH5 (cadherin 5)
- TEK (TEK receptor tyrosine kinase)
- PLVAP (plasmalemma vesicle associated protein)
- ITIH5 (inter-alpha-trypsin inhibitor heavy chain 5)
- EMCN (endomucin)
- PROM1 (prominin 1)
- EDNRB (endothelin receptor type B)
- ECSCR (endothelial cell surface expressed chemotaxis and apoptosis regulator)
- CCL14 (C-C motif chemokine ligand 14)
- THSD7A (thrombospondin type 1 domain containing 7A)
- RHOJ (ras homolog family member J)
- COX4I2 (cytochrome c oxidase subunit 4I2)
- TDRD10 (tudor domain containing 10)
- CD34 (CD34 molecule)
- C1QTNF5 (C1q and TNF related 5)
- TMEM132C (transmembrane protein 132C)
- ADAMTS9 (ADAM metallopeptidase with thrombospondin type 1 motif 9)
- CX3CL1 (C-X3-C motif chemokine ligand 1)
- BCL6B (BCL6B transcription repressor)
- NOTCH4 (notch receptor 4)
- APCDD1 (APC down-regulated 1)
- PTPRD (protein tyrosine phosphatase receptor type D)
- APLNR (apelin receptor)
- FRZB (frizzled related protein)
- MMRN1 (multimerin 1)
- CYYR1 (cysteine and tyrosine rich 1)
- CALCRL (calcitonin receptor like receptor)
- CCL21 (C-C motif chemokine ligand 21)
- RARRES2 (retinoic acid receptor responder 2)
- LDB2 (LIM domain binding 2)
- SHROOM4 (shroom family member 4)
- VWF (von Willebrand factor)
- CGNL1 (cingulin like 1)
- ELN (elastin)
- CLEC14A (C-type lectin domain containing 14A)
- GIPC2 (GIPC PDZ domain containing family member 2)
- CFTR (CF transmembrane conductance regulator)
- SULT1C4 (sulfotransferase family 1C member 4)
- NDRG2 (NDRG family member 2)
- TIE1 (tyrosine kinase with immunoglobulin like and EGF like domains 1)
- BGN (biglycan)
- HMCN2 (hemicentin 2)
- AQP1 (aquaporin 1 (Colton blood group))
- COL14A1 (collagen type XIV alpha 1 chain)
- VCAM1 (vascular cell adhesion molecule 1)
- FAM107A (family with sequence similarity 107 member A)
- ROBO4 (roundabout guidance receptor 4)
- EFCC1 (EF-hand and coiled-coil domain containing 1)
- KDR (kinase insert domain receptor)
- SMOC2 (SPARC related modular calcium binding 2)
- INSR (insulin receptor)
- ERG (ETS transcription factor ERG)
